EW-7
Homo sapiens, Harmonizome dataset GDSC Cell Line Gene Expression Profiles

Set type: cell line
Association: gene-cell line associations by differential expression of gene across cell lines
Measurement: gene expression by microarray

High expression (276):
DCLRE1A, DCHS2, RAB28, GDF10, CNNM4, SLCO5A1, PTGER3, HOXD13, GLCE, ALG6, LIN7B, ADRB3, PAPSS1, RAB21, KIAA0232, PDSS1, IPO5, EGR2, BMPR1A, FMO2, GRK5, SH2B3, NHLRC2, LY6H, TSPAN13,
BLOC1S1, ELF2, MAEA, KDSR, MCRS1, MED23, PRPSAP1, ARFRP1, TFCP2, SLBP, EZH2, ELSPBP1, TBC1D9, NR0B1, ZCCHC4, RPA2, ACP3, NKX3-2, SLC24A3, RAB5B, ARPC5, STAMBP, NPTXR, CASP7, ANTXR1,
HTATSF1, LILRA3, RNF141, YPEL5, SYT1, CYP26B1, ZC3H3, RACGAP1, ABCA5, PALS1, ZFC3H1, CSRP1, ZDHHC17, MAP3K2, JAK1, RASL10A, SIRT1, ADRB1, MRFAP1L1, AKAP7, RNF4, RGL1, ZDHHC3, NCKAP1L, ADRA1D,
RFC1, NELL2, ZNF654, COPZ1, ETS2, CENPO, CDKL2, RIDA, MERTK, ABHD6, MSX1, GARRE1, ALDH7A1, TBC1D15, STEAP1, GLG1, PKP1, KCNB1, FCGRT, FZD7, KBTBD2, DNAJC12, POU3F1, PPP1R1A, AFAP1,
SORD, ST8SIA2, DCLRE1B, DKK2, MAN2A1, ATP1B2, ACVR2A, CYBRD1, CUX2, MLC1, CSTF2T, RAB22A, PCDHB6, ACVR1B, RBM12B, MAPT, FZD1, PTGES3, H1-4, PRKCB, TAF4, NRBF2, PCDH8, OSBPL8, LMBRD1,
B4GALT3, STEAP3, NAB2, MTMR6, MAP3K12, ARMC1, NELFCD, TRIM36, CEP131, ZNF7, NCOA1, CAPRIN1, NMB, RALB, CSPG5, DLX4, DRC9, ACTN2, STMN3, DYNC1I2, IL1RAPL2, SCAF11, SLC9A6, SDHC, DHX9,
R3HDM2, DLG2, GNA14, LALBA, STX18, SMAD9, CSTF1, HAT1, ARHGEF6, EGF, LARP4, SP1, PCMTD2, DHX15, ACACB, SARNP, POP1, C3AR1, SEC24B, PPP1R12A, PPP2R2D, UBE2K, TRPM4, SAMD14, PCBP3,
SLC30A3, TREH, CYTL1, ID4, TCFL5, ZMYND11, XPOT, INTS12, HADHB, PRCP, NDUFC1, MFAP4, CACNB2, WDFY3, TSFM, SLC38A2, CALCOCO2, SUSD4, CBFB, SH3GL3, SRSF1, ATAD2, ALK, NSD2, ADGRG2,
HOXB13, FBXL5, CTDSP2, NEUROD2, CCND1, IKZF5, GAS1, PRMT2, HERC4, SLC1A1, HNRNPH3, SLIT2, MSC, COPS4, TPM3, C1D, NUP107, NKX6-1, NXF1, PPP3CA, PITRM1, PDK2, ZNF518A, MCM6, EPHA4,
ATP5F1B, PCGF3, UCP1, FAT4, EXOSC9, RAD54B, HIPK1, NAA15, FOCAD, CCT2, ZC3H13, CDC37L1, JAKMIP2, GFRA2, GKN1, ATF1, MTX2, ACTR2, ADNP, ASH2L, UBR5, CGGBP1, ADSS2, MTR, ECE2,
IRS2, ZNF16, BRINP2, SOX1, TARDBP, TSN, SPAG7, PKNOX1, WWOX, VAMP4, HNRNPDL, MEIS1, EXO1, TCAP, CTBP1, BCOR, MRPS28, SMC1A, CDH8, CEP112, PCBP2, PNMA3, KIDINS220, KMO, ZNF280A,
CFAP70

Low expression (172):
MTOR, DHRS7, NEK9, MLH3, SND1, GALNT1, TAF4B, AGFG2, ALPG, HHEX, ETV4, ETFA, TRIM62, FAM3C, SLC2A1, DYNC1H1, TNPO3, CHPF, RALGPS2, MYO1E, COPA, TJP1, MYBBP1A, FLJ21369, FAIM,
REL, LGTN, GPR39, PLD1, HMGA1, CHRNB1, RSL1D1, TIMM50, DAP, SKIC2, GPR157, MAP2K7, DCAF4, HEBP2, SUPT5H, ATXN7L1, ECI1, DDT, GPR3, POLR1D, THBD, DPP6, PDLIM1, TGFB2, OGFOD1,
RAB31, SIRT7, ASPH, GTF2H3, DBT, ALDOA, SLC25A36, CNGB3, GOLGB1, ZNF160, SLC38A1, RGS5, OVOL1, KIF26B, DYM, TARS2, TUT1, ATP6V1F, EIF3I, APEX2, ERCC4, PMS2P1, MPZL2, PLK3, ZZZ3,
FXN, PRR7, RBM28, ME1, NRXN1, CHRNE, CDC42EP2, SLC35E1, CYP2W1, LPAR2, NANS, SLC15A3, SLC2A11, LRRFIP1, PGF, RPL22, RIPPLY3, TNFRSF14, KATNIP, POMT2, PLCH2, FMO6P, INE1, IGLJ3, GOLGA4,
LIPE, NIP7, ESRP2, SFMBT1, SCN11A, ARHGEF15, DFFA, MTA1, H1-6, ZNF611, HLA-DQB1, ALDH6A1, SETD6, ENO1, ZNF544, BLTP2, CYP2D6, VCAN, LRP8, DFFB, MEF2B, NIPAL3, ELOA2, PSTPIP2, FYB1,
IGFBP7, KRT81, CRP, HDAC6, SSH3, CD44, PILRA, GSTZ1, SMC5, LTBP1, JADE3, SDF2L1, AHDC1, CINP, FGL2, INSL3, TRPM8, APH1A, AMELX, SHOX2, FAM86C1P, DUOX1, PLEKHA5, KLHL3, TFAP2B,
PDE6A, NLE1, CORO7, PGPEP1, CDC42, NRL, ALOX5, ELF3, DDX24, FGA, SERPINF2, MRPS10, GNL3L, VAC14, CRH, LRRC47, GADD45G, WRAP73, SERGEF, H2BC4, NEDD4L, PILRB
